Gene set: 639V URINARY TRACT
Species: Homo sapiens
Database: Enrichr library Cancer Cell Line Encyclopedia
Set type: genes highly expressed in a cancer cell line relative to other lines
Resource: https://portals.broadinstitute.org/ccle/home

Genes (57):
MTA2 CDH9 PHLPP2 COL2A1 MYBBP1A KCTD17 MED12L MMP25 TOMM22 STIMATE HOXB8 PTPN11 PCDH15 ZNF483 NOL10 PIANP CERS1 CCDC85C LOC100507033 KRT27 TROAP GBX2 FOXR1 LINC00852 TNFSF18
PAFAH1B2 ARL9 PRKACA LOC100505727 SPINK6 FRZB SCN8A ZFR CSN1S1 LMNB2 LARS2 GPR3 PRKAR2A ASIC5 PICSAR BRD9 ACTR8 ODAD2 RRP9 ALOX12 GALNT16 CRACR2A NPY TUBA1C NUP155
SAMD1 TOMM34 SMR3B MTMR12 LINC00485 CAPSL ESM1
